Organism: Homo sapiens
Source: miEAA, GO Annotations indirect mature

microRNAs (52):
- hsa-miR-6803-5p
- hsa-miR-6756-5p
- hsa-miR-4525
- hsa-miR-4651
- hsa-miR-765
- hsa-miR-4447
- hsa-miR-6835-5p
- hsa-miR-497-5p
- hsa-miR-4789-5p
- hsa-miR-3941
- hsa-miR-3202
- hsa-miR-4789-3p
- hsa-miR-1275
- hsa-miR-6766-5p
- hsa-miR-6825-5p
- hsa-miR-7110-5p
- hsa-miR-5010-5p
- hsa-miR-5011-5p
- hsa-miR-4775
- hsa-miR-6838-5p
- hsa-miR-6752-5p
- hsa-miR-329-3p
- hsa-miR-6842-5p
- hsa-miR-424-5p
- hsa-miR-6081
- hsa-miR-4708-5p
- hsa-miR-4533
- hsa-miR-16-5p
- hsa-miR-335-3p
- hsa-miR-92a-2-5p
- hsa-miR-4665-5p
- hsa-miR-922
- hsa-miR-3662
- hsa-miR-377-3p
- hsa-miR-603
- hsa-miR-625-5p
- hsa-miR-195-5p
- hsa-miR-6088
- hsa-miR-8485
- hsa-miR-4472
- hsa-miR-7106-5p
- hsa-miR-16-1-3p
- hsa-miR-759
- hsa-miR-4770
- hsa-miR-143-3p
- hsa-miR-15b-5p
- hsa-miR-190a-3p
- hsa-miR-608
- hsa-miR-15a-5p
- hsa-miR-6751-5p
- hsa-miR-362-3p
- hsa-miR-1252-3p

microRNA set: negative regulation of alpha-beta T cell activation (GO:0046636)
